microRNA set: Peripheral Nerve Injuries
Species: Mus musculus
Database: miEAA, MNDR mature

microRNAs (154):
mmu-let-7a-5p, mmu-let-7b-5p, mmu-let-7c-5p, mmu-let-7d-5p, mmu-let-7e-5p, mmu-let-7f-5p, mmu-let-7i-5p, mmu-miR-100-5p, mmu-miR-103-3p, mmu-miR-107-3p, mmu-miR-1195, mmu-miR-124-3p, mmu-miR-125a-5p, mmu-miR-125b-1-3p, mmu-miR-125b-5p, mmu-miR-127-3p, mmu-miR-128-3p, mmu-miR-129-2-3p, mmu-miR-130a-3p, mmu-miR-132-3p, mmu-miR-133a-3p, mmu-miR-133b-3p, mmu-miR-134-5p, mmu-miR-138-5p, mmu-miR-140-3p,
mmu-miR-140-5p, mmu-miR-142a-3p, mmu-miR-142a-5p, mmu-miR-143-3p, mmu-miR-145a-5p, mmu-miR-146a-5p, mmu-miR-146b-5p, mmu-miR-149-5p, mmu-miR-150-5p, mmu-miR-151-3p, mmu-miR-151-5p, mmu-miR-15a-5p, mmu-miR-16-5p, mmu-miR-17-5p, mmu-miR-181a-5p, mmu-miR-181b-5p, mmu-miR-181c-5p, mmu-miR-182-5p, mmu-miR-183-5p, mmu-miR-186-5p, mmu-miR-187-3p, mmu-miR-188-5p, mmu-miR-18a-5p, mmu-miR-191-5p, mmu-miR-193b-3p,
mmu-miR-1a-3p, mmu-miR-1b-5p, mmu-miR-204-5p, mmu-miR-210-3p, mmu-miR-212-3p, mmu-miR-214-3p, mmu-miR-21a-5p, mmu-miR-22-3p, mmu-miR-221-3p, mmu-miR-222-3p, mmu-miR-223-3p, mmu-miR-23a-3p, mmu-miR-23b-3p, mmu-miR-24-3p, mmu-miR-25-3p, mmu-miR-26a-5p, mmu-miR-26b-5p, mmu-miR-27a-3p, mmu-miR-27b-3p, mmu-miR-296-5p, mmu-miR-29a-3p, mmu-miR-29b-3p, mmu-miR-29c-3p, mmu-miR-30a-3p, mmu-miR-30a-5p,
mmu-miR-30b-5p, mmu-miR-30c-5p, mmu-miR-30d-5p, mmu-miR-30e-5p, mmu-miR-31-5p, mmu-miR-320-3p, mmu-miR-322-5p, mmu-miR-323-3p, mmu-miR-324-3p, mmu-miR-324-5p, mmu-miR-325-3p, mmu-miR-326-3p, mmu-miR-328-3p, mmu-miR-331-3p, mmu-miR-338-3p, mmu-miR-338-5p, mmu-miR-339-5p, mmu-miR-340-5p, mmu-miR-341-3p, mmu-miR-342-3p, mmu-miR-342-5p, mmu-miR-345-5p, mmu-miR-34a-5p, mmu-miR-34b-5p, mmu-miR-34c-5p,
mmu-miR-351-5p, mmu-miR-376b-3p, mmu-miR-378a-3p, mmu-miR-379-5p, mmu-miR-380-5p, mmu-miR-383-5p, mmu-miR-384-5p, mmu-miR-423-3p, mmu-miR-423-5p, mmu-miR-431-5p, mmu-miR-434-3p, mmu-miR-448-3p, mmu-miR-449a-5p, mmu-miR-455-3p, mmu-miR-455-5p, mmu-miR-468-3p, mmu-miR-483-5p, mmu-miR-484, mmu-miR-486a-3p, mmu-miR-486a-5p, mmu-miR-486b-3p, mmu-miR-486b-5p, mmu-miR-487b-3p, mmu-miR-488-5p, mmu-miR-495-3p,
mmu-miR-532-3p, mmu-miR-539-5p, mmu-miR-541-5p, mmu-miR-574-3p, mmu-miR-574-5p, mmu-miR-652-3p, mmu-miR-668-3p, mmu-miR-669c-5p, mmu-miR-672-5p, mmu-miR-674-5p, mmu-miR-676-3p, mmu-miR-682, mmu-miR-690, mmu-miR-702-3p, mmu-miR-705, mmu-miR-709, mmu-miR-711, mmu-miR-712-5p, mmu-miR-714, mmu-miR-764-5p, mmu-miR-770-5p, mmu-miR-9-3p, mmu-miR-9-5p, mmu-miR-92a-3p, mmu-miR-92b-3p,
mmu-miR-93-5p, mmu-miR-98-5p, mmu-miR-99a-5p, mmu-miR-99b-5p
